DZIP3
Homo sapiens, miEAA, miRTarBase mature

microRNAs (2):
- hsa-miR-130b-5p
- hsa-miR-93-5p
